# regulation of glucose metabolic process

Organism: Canis lupus familiaris
Source: Gene Ontology annotations
Aspect: biological process
Evidence codes: IBA biological aspect of ancestor; IEA electronic annotation

Any process that modulates the rate, frequency or extent of glucose metabolism. Glucose metabolic processes are the chemical reactions and pathways involving glucose, the aldohexose gluco-hexose.

Genes annotated directly: involved in, IEA (9):
BCKDK, MLYCD, GNB3, ZFP92, FOXK2, ACACB, TFF3, INSR, FOXK1

Genes annotated directly: involved in, IBA; IEA (4):
PDK1, PDK2, PDK3, PDK4

Further genes annotated to more specific terms (37):
ACADM, C1QTNF12, C1QTNF3, CRY1, CTDSPL2, DDB1, DGKQ, DYRK2, EP300, EPM2AIP1, ERFE, FOXO1, GCG, GID4, GNMT, IGF1, INS, IRS1, IRS2, KAT2A, MTCL2, NNMT, OGT, PGP, PHKA1,
PMAIP1, PPP1CA, PPP1R3B, PRKACA, PRKAG1, PRKAG2, PRKAG3, PTH, SIK1, SIRT6, SLC45A3, TCF7L2

Identifier: GO:0010906
Synonyms: regulation of glucose metabolism
Parent terms: is a regulation of carbohydrate metabolic process; is a regulation of small molecule metabolic process
Regulates: regulates glucose metabolic process
Child terms with annotated genes: regulation of gluconeogenesis (26); positive regulation of glucose metabolic process (22)
